Organism: Homo sapiens
Source: DisGeNET, all sources
Class: Disease or Syndrome

Score 0.3 or more (2):
- IFNG (interferon gamma)
- TNF (tumor necrosis factor)

Score below 0.1, mostly text-mined (5):
- PSTPIP1 (proline-serine-threonine phosphatase interacting protein 1)
- GLI3 (GLI family zinc finger 3)
- MEFV (MEFV innate immunity regulator, pyrin)
- PAPPA (pappalysin 1)
- ROM1 (retinal outer segment membrane protein 1)

Disease: Arthritis, Suppurative
UMLS: C3891815
